microRNA set: NADH oxidation (GO:0006116)
Species: Mus musculus
Database: miEAA, GO Annotations indirect mature

microRNAs (14):
mmu-miR-103-3p mmu-miR-181a-5p mmu-miR-181b-5p mmu-miR-181c-5p mmu-miR-181d-5p mmu-miR-329-3p mmu-miR-340-5p mmu-miR-342-3p mmu-miR-362-3p mmu-miR-377-3p mmu-miR-466f-3p mmu-miR-466i-3p mmu-miR-466m-3p mmu-miR-466o-3p
